PMC3060910__F1
Homo sapiens, Harmonizome dataset PFOCR Pathway Figure Associations 2024

Notch-2 Gene Is Regulated by Wnt Signaling in Cultured Colorectal Cancer Cells (Pathway Figure Optical Character Recognition, )

Study: PMC3060910
Link: https://pfocr.wikipathways.org/figures/PMC3060910__F1.html
Set type: pathway
Association: protein-pathway associations extracted from figures in published literature
Measurement: association by literature curation

Genes (17):
APC, CTNNB1, HES3, HES5, HES7, HEY1, HEY2, HEYL, LFNG, MAML1, MFNG, NOTCH2, NOTCH3, NOTCH4, NUMB, NUMBL, RFNG
